Nfe2l1
Mus musculus, miEAA, TransmiR Transcription factors precursor

microRNAs (16):
mmu-let-7f-2 mmu-mir-101c mmu-mir-12193 mmu-mir-22 mmu-mir-29b-2 mmu-mir-29c mmu-mir-3113 mmu-mir-34b mmu-mir-34c mmu-mir-5125 mmu-mir-5131 mmu-mir-671 mmu-mir-6916 mmu-mir-6999 mmu-mir-760 mmu-mir-98
